Organism: Homo sapiens
Source: HGNC gene groups

Members (4):
BARD1 BRCA1 BRIP1 TOPBP1

Gene group: BRCA1 B complex
The BRCA1-B complex is involved in DNA replication stress-induced checkpoint and DNA interstrand crosslink (ICL) repair References: PMID:22369660, PMID:17664283, PMID:25483079.
Identifier: HGNC group 1335
